# membrane protein proteolysis involved in retrograde protein transport, ER to cytosol (GO:1904211)

Organism: Mus musculus
Source: miEAA, GO Annotations indirect mature

microRNAs (1):
- mmu-miR-666-3p
